Organism: Drosophila melanogaster
Source: Alliance of Genome Resources disease annotations
Evidence codes: IEA electronic annotation

Associated genes (3):
- CG33934 (uncharacterized protein): implicated via orthology, IEA based on SLC13A1 (Hsa)
- Indy (I'm not dead yet): implicated via orthology, IEA based on SLC13A1 (Hsa)
- Indy-2 (I'm not dead yet 2): implicated via orthology, IEA based on SLC13A1 (Hsa)

Disease: hyposulfatemia with skeletal dysplasia
An inherited metabolic disorder characterized by reduced plasma sulfate levels, increased urinary sulfate excretion, and skeletal dysplasia, including proportionate short stature, epiphyseal abnormalities and metaphyseal flaring, and vertebral irregularities with kyphosis, lordosis, or scoliosis that has material basis in homozygous or compound heterozygous mutation in the SLC13A gene on chromosome 7q31.
Identifier: DOID:0070795
Synonyms: HSSD
Parent terms: is a autosomal recessive disease; is a spondyloepimetaphyseal dysplasia; is a inherited metabolic disorder
